Organism: Homo sapiens
Source: Human Phenotype Ontology gene annotations (part 6 of 6)

Genes with this phenotype in their diseases, continued:
- SNCAIP: late-onset Parkinson disease (OMIM:168600)
- SNCB: Lewy body dementia (OMIM:127750)
- SNF8: neurodevelopmental disorder plus optic atrophy (OMIM:620784); developmental and epileptic encephalopathy 115 (OMIM:620783)
- SNHG14: Prader-Willi syndrome (OMIM:176270)
- SNORA31: encephalopathy, acute, infection-induced (herpes-specific), susceptibility to, 10 (OMIM:619396)
- SNORD115-1: Prader-Willi syndrome (OMIM:176270)
- SNORD116-1: Prader-Willi syndrome (OMIM:176270)
- SNRNP200: retinitis pigmentosa 33 (OMIM:610359)
- SNRPB (small nuclear ribonucleoprotein polypeptides B and B1): cerebrocostomandibular syndrome (OMIM:117650)
- SNRPE: hypotrichosis 11 (OMIM:615059)
- SNTA1: long QT syndrome 12 (OMIM:612955)
- SOCS1: autoinflammatory syndrome with immunodeficiency (OMIM:619375)
- SOD1: amyotrophic lateral sclerosis type 1 (OMIM:105400)
- SOHLH1: spermatogenic failure 32 (OMIM:618115)
- SON (SON DNA and RNA binding protein): ZTTK syndrome (OMIM:617140)
- SOS1: fibromatosis, gingival, 1 (OMIM:135300); Noonan syndrome 4 (OMIM:610733)
- SOS2: Noonan syndrome 9 (OMIM:616559)
- SOST (sclerostin): craniodiaphyseal dysplasia, autosomal dominant (OMIM:122860)
- SOX10 (SRY-box transcription factor 10): Waardenburg syndrome type 2E (OMIM:611584); PCWH syndrome (OMIM:609136); Waardenburg syndrome type 4C (OMIM:613266)
- SOX11: intellectual developmental disorder with microcephaly and with or without ocular malformations or hypogonadotropic hypogonadism (OMIM:615866)
- SOX17: primary pulmonary hypertension 7 (OMIM:621248); vesicoureteral reflux 3 (OMIM:613674)
- SOX18: hypotrichosis-lymphedema-telangiectasia-renal defect syndrome (OMIM:137940)
- SOX2: anophthalmia/microphthalmia-esophageal atresia syndrome (OMIM:206900)
- SOX4: Coffin-Siris syndrome 10 (OMIM:618506)
- SOX5: Lamb-Shaffer syndrome (OMIM:616803)
- SOX6: Tolchin-Le Caignec syndrome (OMIM:618971)
- SOX9: 46,XY sex reversal 10 (OMIM:616425); 46,XX sex reversal 2 (OMIM:278850); campomelic dysplasia (OMIM:114290)
- SP6 (Sp6 transcription factor): amelogenesis imperfecta, IIa 1K (OMIM:620104)
- SPAST: hereditary spastic paraplegia 4 (OMIM:182601)
- SPECC1L: Teebi hypertelorism syndrome 1 (OMIM:145420); Tessier number 4 facial cleft (OMIM:600251)
- SPEN (spen family transcriptional repressor): Radio-Tartaglia syndrome (OMIM:619312)
- SPG7: hereditary spastic paraplegia 7 (OMIM:607259)
- SPI1: agammaglobulinemia 10, autosomal dominant (OMIM:619707)
- SPINK1: hereditary chronic pancreatitis (OMIM:167800); Tropical Calcific Pancreatitis (OMIM:608189)
- SPOP: neurodevelopmental disorder with microcephaly and dysmorphic facies (OMIM:618828); Nabais Sa-de Vries Syndrome, Type 2 (OMIM:618829)
- SPR: dopa-responsive dystonia due to sepiapterin reductase deficiency (OMIM:612716)
- SPRED1: Legius syndrome (OMIM:611431)
- SPRY2: IgA nephropathy, susceptibility to, 3 (OMIM:616818)
- SPRY4: hypogonadotropic hypogonadism 17 with or without anosmia (OMIM:615266)
- SPTA1: elliptocytosis 2 (OMIM:130600)
- SPTAN1: developmental and epileptic encephalopathy, 5 (OMIM:613477); neuronopathy, distal hereditary motor, autosomal dominant 11 (OMIM:620528); spastic paraplegia 91, autosomal dominant, with or without cerebellar ataxia (OMIM:620538); 1 more
- SPTB: elliptocytosis 3 (OMIM:617948); hereditary spherocytosis type 2 (OMIM:616649)
- SPTBN1: developmental delay, impaired speech, and behavioral abnormalities (OMIM:619475)
- SPTBN2: spinocerebellar ataxia type 5 (OMIM:600224)
- SPTLC1: amyotrophic lateral sclerosis 27, juvenile (OMIM:620285); neuropathy, hereditary sensory and autonomic, type 1A (OMIM:162400)
- SPTLC2: neuropathy, hereditary sensory and autonomic, type 1C (OMIM:613640)
- SPTSSA: spastic paraplegia 90A, autosomal dominant (OMIM:620416)
- SQSTM1: frontotemporal dementia and/or amyotrophic lateral sclerosis 3 (OMIM:616437); Paget disease of bone 3 (OMIM:167250); distal myopathy with rimmed vacuoles (OMIM:617158)
- SRC: colorectal cancer (OMIM:114500); thrombocytopenia 6 (OMIM:616937)
- SRCAP: Floating-Harbor syndrome (OMIM:136140)
- SREBF1: hereditary mucoepithelial dysplasia (OMIM:158310); IFAP syndrome 2 (OMIM:619016)
- SRGAP1: thyroid cancer, nonmedullary, 2 (OMIM:188470)
- SRP54 (signal recognition particle 54): neutropenia, severe congenital, 8, autosomal dominant (OMIM:618752)
- SRP72: autosomal dominant aplasia and myelodysplasia (OMIM:614675)
- SRPX2: rolandic epilepsy, impaired intellectual development, and speech dyspraxia, X-linked (OMIM:300643)
- SRRM2: intellectual developmental disorder, autosomal dominant 72 (OMIM:620439)
- SRSF1 (serine and arginine rich splicing factor 1): neurodevelopmental disorder with dysmorphic facies and behavioral abnormalities (OMIM:620489)
- SSBP1: optic atrophy 13 with retinal and foveal abnormalities (OMIM:165510)
- SSUH2 (ssu-2 homolog): dentin dysplasia type IC (OMIM:621559)
- STAG1: intellectual developmental disorder, autosomal dominant 47 (OMIM:617635)
- STARD7: epilepsy, familial adult myoclonic, 2 (OMIM:607876)
- STAT1: autoimmune enteropathy and endocrinopathy - susceptibility to chronic infections syndrome (OMIM:614162); Mendelian susceptibility to mycobacterial diseases due to partial STAT1 deficiency (OMIM:614892)
- STAT3: STAT3-related early-onset multisystem autoimmune disease (OMIM:615952); hyper-IgE recurrent infection syndrome 1, autosomal dominant (OMIM:147060)
- STAT4: disabling pansclerotic morphea of childhood (OMIM:620443)
- STAT5B: growth hormone insensitivity syndrome with immune dysregulation 2, autosomal dominant (OMIM:618985)
- STAT6: hyper-IgE syndrome 6, autosomal dominant, with recurrent infections (OMIM:620532)
- STEAP3: severe congenital hypochromic anemia with ringed sideroblasts (OMIM:615234)
- STIM1: myopathy, tubular aggregate, 1 (OMIM:160565); Stormorken syndrome (OMIM:185070)
- STING1: STING-associated vasculopathy with onset in infancy (OMIM:615934)
- STK11: familial pancreatic carcinoma (OMIM:260350); familial melanoma (OMIM:155600); Peutz-Jeghers syndrome (OMIM:175200)
- STT3A: congenital disorder of glycosylation, type Iw, autosomal dominant (OMIM:619714)
- STUB1: spinocerebellar ataxia 48 (OMIM:618093)
- STX16: pseudohypoparathyroidism type 1B (OMIM:603233)
- STX1B: generalized epilepsy with febrile seizures plus, type 9 (OMIM:616172)
- STXBP1: developmental and epileptic encephalopathy, 4 (OMIM:612164)
- SUFU: basal cell nevus syndrome 2 (OMIM:620343); familial meningioma (OMIM:607174); medulloblastoma (OMIM:155255)
- SUPT16H: neurodevelopmental disorder with dysmorphic facies and thin corpus callosum (OMIM:619480)
- SUZ12: Imagawa-Matsumoto syndrome (OMIM:618786)
- SYCP2: spermatogenic failure 1 (OMIM:258150)
- SYCP3: spermatogenic failure 4 (OMIM:270960)
- SYK: immunodeficiency 82 with systemic inflammation (OMIM:619381)
- SYN2: schizophrenia (OMIM:181500)
- SYNE1: Emery-Dreifuss muscular dystrophy 4, autosomal dominant (OMIM:612998)
- SYNE2: Emery-Dreifuss muscular dystrophy 5, autosomal dominant (OMIM:612999)
- SYNGAP1: intellectual developmental disorder, autosomal dominant 5 (OMIM:612621)
- SYT1: infantile hypotonia-oculomotor anomalies-hyperkinetic movements-developmental delay syndrome (OMIM:618218)
- SYT2: congenital myasthenic syndrome 7 (OMIM:616040)
- TAB2: congenital heart defects, multiple types, 2 (OMIM:614980)
- TAF4: intellectual developmental disorder, autosomal dominant 73 (OMIM:620450)
- TANC2: intellectual developmental disorder with autistic features and language delay, with or without seizures (OMIM:618906)
- TAOK1: developmental delay with or without intellectual impairment or behavioral abnormalities (OMIM:619575)
- TARDBP: amyotrophic lateral sclerosis type 10 (OMIM:612069)
- TBC1D24: autosomal dominant nonsyndromic hearing loss 65 (OMIM:616044)
- TBK1: frontotemporal dementia and/or amyotrophic lateral sclerosis 4 (OMIM:616439); encephalopathy, acute, infection-induced (herpes-specific), susceptibility to, 8 (OMIM:617900)
- TBL1XR1: Pierpont syndrome (OMIM:602342); intellectual developmental disorder, autosomal dominant 41 (OMIM:616944)
- TBP: late-onset Parkinson disease (OMIM:168600); spinocerebellar ataxia type 17 (OMIM:607136)
- TBR1: intellectual developmental disorder with autism and speech delay (OMIM:606053)
- TBX1: tetralogy of fallot (OMIM:187500); velocardiofacial syndrome (OMIM:192430); DiGeorge syndrome (OMIM:188400)
- TBX18: congenital anomalies of kidney and urinary tract 2 (OMIM:143400)
- TBX2: vertebral anomalies and variable endocrine and T-cell dysfunction (OMIM:618223)
- TBX20: atrial septal defect 4 (OMIM:611363)
- TBX3: ulnar-mammary syndrome (OMIM:181450)
- TBX4: coxopodopatellar syndrome (OMIM:147891)
- TBX5: Holt-Oram syndrome (OMIM:142900, 20/20)
- TBX6: spondylocostal dysostosis 5 (OMIM:122600)
- TBXA2R: bleeding disorder, platelet-type, 13, susceptibility to (OMIM:614009)
- TBXT: neural tube defects, susceptibility to (OMIM:182940)
- TCAP: hypertrophic cardiomyopathy 25 (OMIM:607487)
- TCF12: hypogonadotropic hypogonadism 26 with or without anosmia (OMIM:619718); TCF12-related craniosynostosis (OMIM:615314)
- TCF20: developmental delay with variable intellectual impairment and behavioral abnormalities (OMIM:618430)
- TCF3: agammaglobulinemia 8, autosomal dominant (OMIM:616941)
- TCF4: corneal dystrophy, Fuchs endothelial, 3 (OMIM:613267); Pitt-Hopkins syndrome (OMIM:610954)
- TCF7L2: type 2 diabetes mellitus (OMIM:125853)
- TCOF1: Treacher Collins syndrome 1 (OMIM:154500)
- TCP1: intellectual developmental disorder with polymicrogyria and seizures (OMIM:621021)
- TEAD1: helicoid peripapillary chorioretinal degeneration (OMIM:108985)
- TECTA (tectorin alpha): autosomal dominant nonsyndromic hearing loss 12 (OMIM:601543)
- TEFM: combined oxidative phosphorylation deficiency 58 (OMIM:620451)
- TEK: multiple cutaneous and mucosal venous malformations (OMIM:600195); glaucoma 3, primary congenital, E (OMIM:617272)
- TENM4: tremor, hereditary essential, 5 (OMIM:616736)
- TERC: interstitial lung disease 2 (OMIM:178500); Pulmonary Fibrosis and/or Bone Marrow Failure Syndrome, Telomere-Related, 2 (OMIM:614743); dyskeratosis congenita, autosomal dominant 1 (OMIM:127550)
- TERT (telomerase reverse transcriptase): interstitial lung disease 2 (OMIM:178500); pulmonary fibrosis and/or bone marrow failure, Telomere-related, 1 (OMIM:614742); melanoma, cutaneous malignant, susceptibility to, 9 (OMIM:615134); 3 more
- TET3: Beck-Fahrner syndrome (OMIM:618798)
- TFAP2A: branchiooculofacial syndrome (OMIM:113620)
- TFAP2B: patent ductus arteriosus 2 (OMIM:617035); Char syndrome (OMIM:169100)
- TFG: hereditary motor and sensory neuropathy, Okinawa type (OMIM:604484)
- TGFB1: Camurati-Engelmann disease (OMIM:131300)
- TGFB2: Loeys-Dietz syndrome 4 (OMIM:614816, 20/20); Camurati-Engelmann disease 2 (OMIM:606631)
- TGFB3: Rienhoff syndrome (OMIM:615582); arrhythmogenic right ventricular dysplasia 1 (OMIM:107970)
- TGFBI (transforming growth factor beta induced): granular corneal dystrophy type II (OMIM:607541); lattice corneal dystrophy type I (OMIM:122200); epithelial basement membrane dystrophy (OMIM:121820); 4 more
- TGFBR1: Loeys-Dietz syndrome 1 (OMIM:609192); multiple self-healing squamous epithelioma (OMIM:132800)
- TGFBR2: Loeys-Dietz syndrome 2 (OMIM:610168); hereditary nonpolyposis colorectal cancer type 6 (OMIM:614331)
- TGIF1: holoprosencephaly 4 (OMIM:142946)
- TGM6: spinocerebellar ataxia type 35 (OMIM:613908)
- THAP1: torsion dystonia 6 (OMIM:602629)
- THAP11 (THAP domain containing 11): Spinocerebellar Ataxia 51 (OMIM:620947)
- THBD (thrombomodulin): atypical hemolytic-uremic syndrome with thrombomodulin anomaly (OMIM:612926); thrombomodulin-related bleeding disorder (OMIM:614486)
- THBS2: Ehlers-Danlos syndrome, classic-like, 3 (OMIM:620865)
- THOC1: autosomal dominant nonsyndromic deafness 86 (OMIM:620280)
- THPO: thrombocytopenia 9 (OMIM:620478); thrombocythemia 1 (OMIM:187950)
- THRA: congenital nongoitrous hypothyroidism 6 (OMIM:614450)
- THRB: thyroid hormone resistance, generalized, autosomal dominant (OMIM:188570); selective pituitary thyroid hormone resistance (OMIM:145650)
- THSD1: aneurysm, intracranial berry, 12 (OMIM:618734)
- THSD4: aortic aneurysm, familial thoracic 12 (OMIM:619825)
- TIA1: distal myopathy, Welander type (OMIM:604454); amyotrophic lateral sclerosis 26 with or without frontotemporal dementia (OMIM:619133)
- TICAM1: encephalopathy, acute, infection-induced (herpes-specific), susceptibility to, 6 (OMIM:614850)
- TIE1: lymphatic malformation 11 (OMIM:619401)
- TIMELESS: advanced sleep phase syndrome 4 (OMIM:620015)
- TIMP3: Sorsby fundus dystrophy (OMIM:136900)
- TINF2: dyskeratosis congenita, autosomal dominant 3 (OMIM:613990); dyskeratosis congenita, autosomal dominant 1 (OMIM:127550); Revesz syndrome (OMIM:268130)
- TLK2: intellectual developmental disorder, autosomal dominant 57 (OMIM:618050)
- TLL1: atrial septal defect 6 (OMIM:613087)
- TLR2: colorectal cancer (OMIM:114500); leprosy (OMIM:246300)
- TLR3: immunodeficiency 83, susceptibility to viral infections (OMIM:613002)
- TM4SF20: specific language impairment 5 (OMIM:615432)
- TMC1: autosomal dominant nonsyndromic hearing loss 36 (OMIM:606705)
- TMEM106B (transmembrane protein 106B): leukodystrophy, hypomyelinating, 16 (OMIM:617964)
- TMEM127: pheochromocytoma (OMIM:171300)
- TMEM151A (transmembrane protein 151A): episodic kinesigenic dyskinesia 3 (OMIM:620245)
- TMEM163: leukodystrophy, hypomyelinating, 25 (OMIM:620243)
- TMEM240: spinocerebellar ataxia type 21 (OMIM:607454)
- TMEM43: arrhythmogenic right ventricular dysplasia 5 (OMIM:604400); Emery-Dreifuss muscular dystrophy 7, autosomal dominant (OMIM:614302); auditory neuropathy, autosomal dominant 3 (OMIM:619832)
- TMEM63A: leukodystrophy, hypomyelinating, 19, transient infantile (OMIM:618688)
- TMEM63B: developmental and epileptic encephalopathy 118 (OMIM:621250)
- TMEM98 (transmembrane protein 98): nanophthalmos 4 (OMIM:615972)
- TNC: autosomal dominant nonsyndromic hearing loss 56 (OMIM:615629)
- TNF: inherited susceptibility to asthma (OMIM:600807); migraine (OMIM:157300)
- TNFAIP3: autoinflammatory syndrome, familial, Behcet-like 1 (OMIM:616744)
- TNFRSF11A: familial expansile osteolysis (OMIM:174810); Paget disease of bone 2, early-onset (OMIM:602080)
- TNFRSF13B: immunodeficiency, common variable, 2 (OMIM:240500)
- TNFRSF13C: immunodeficiency, common variable, 2 (OMIM:240500)
- TNFRSF1A: TNF receptor 1-associated periodic fever syndrome (OMIM:142680)
- TNNC1: hypertrophic cardiomyopathy 13 (OMIM:613243); dilated cardiomyopathy 1Z (OMIM:611879)
- TNNC2: congenital myopathy 15 (OMIM:620161)
- TNNI2: distal arthrogryposis type 2B1 (OMIM:601680)
- TNNI3: dilated cardiomyopathy 1FF (OMIM:613286); cardiomyopathy, familial restrictive, 1 (OMIM:115210); hypertrophic cardiomyopathy 7 (OMIM:613690)
- TNNI3K: cardiac conduction disease with or without dilated cardiomyopathy 1 (OMIM:616117)
- TNNT1: nemaline myopathy 5C, autosomal dominant (OMIM:620389)
- TNNT2: dilated cardiomyopathy 1D (OMIM:601494); hypertrophic cardiomyopathy 2 (OMIM:115195); cardiomyopathy, familial restrictive, 3 (OMIM:612422)
- TNNT3 (troponin T3, fast skeletal type): arthrogryposis, distal, type 2B2 (OMIM:618435)
- TNPO2: intellectual developmental disorder with hypotonia, impaired speech, and dysmorphic facies (OMIM:619556)
- TNPO3: autosomal dominant limb-girdle muscular dystrophy type 1F (OMIM:608423)
- TNRC6A: epilepsy, familial adult myoclonic, 6 (OMIM:618074)
- TNRC6B: global developmental delay with speech and behavioral abnormalities (OMIM:619243)
- TNXB: vesicoureteral reflux 8 (OMIM:615963)
- TOM1: immunodeficiency 85 and autoimmunity (OMIM:619510)
- TOP2B: B-cell immunodeficiency, distal limb anomalies, and urogenital malformations (OMIM:609296)
- TOPORS: retinitis pigmentosa 31 (OMIM:609923)
- TOR1A: early-onset generalized limb-onset dystonia (OMIM:128100)
- TP53: choroid plexus papilloma (OMIM:260500); basal cell carcinoma (OMIM:614740); hereditary breast carcinoma (OMIM:114480); 6 more
- TP63: Rapp-Hodgkin syndrome (OMIM:129400); orofacial cleft 8 (OMIM:618149); premature ovarian failure 21 (OMIM:620311); 5 more
- TPH2: attention deficit-hyperactivity disorder, susceptibility to, 7 (OMIM:613003)
- TPM1: hypertrophic cardiomyopathy 3 (OMIM:115196); dilated cardiomyopathy 1Y (OMIM:611878)
- TPM2: congenital myopathy 23 (OMIM:609285); arthrogryposis, distal, type 1A (OMIM:108120)
- TPM3: congenital myopathy 4B, autosomal recessive (OMIM:609284); congenital myopathy 4A, autosomal dominant (OMIM:255310)
- TPM4: bleeding disorder, platelet-type, 25 (OMIM:620486)
- TRA2B: Ramond-Elliott neurodevelopmental syndrome (OMIM:621421)
- TRAF3: immunodeficiency 132B (OMIM:621096); immunodeficiency 132A (OMIM:614849)
- TRAF7: cardiac, facial, and digital anomalies with developmental delay (OMIM:618164)
- TRDN: catecholaminergic polymorphic ventricular tachycardia 1 (OMIM:604772)
- TREX1: chilblain lupus 1 (OMIM:610448); systemic lupus erythematosus (OMIM:152700); retinal vasculopathy with cerebral leukoencephalopathy and systemic manifestations (OMIM:192315); 1 more
- TRIM28: Wilms Tumor 7 (OMIM:621332)
- TRIM44: aniridia 3 (OMIM:617142)
- TRIM71: hydrocephalus, congenital communicating, 1 (OMIM:618667)
- TRIM8: focal segmental glomerulosclerosis and neurodevelopmental syndrome (OMIM:619428)
- TRIO: intellectual developmental disorder, autosomal dominant 44, with microcephaly (OMIM:617061); intellectual developmental disorder, autosomal dominant 63, with macrocephaly (OMIM:618825)
- TRIP12: Clark-Baraitser syndrome (OMIM:617752)
- TRPA1: familial episodic pain syndrome with predominantly upper body involvement (OMIM:615040)
- TRPC3: spinocerebellar ataxia type 41 (OMIM:616410)
- TRPC6: focal segmental glomerulosclerosis 2 (OMIM:603965)
- TRPM3: neurodevelopmental disorder with hypotonia, dysmorphic facies, and skeletal anomalies, with or without seizures (OMIM:620224); cataract 50 with or without glaucoma (OMIM:620253)
- TRPM4: progressive familial heart block type IB (OMIM:604559); erythrokeratodermia variabilis et progressiva 6 (OMIM:618531)
- TRPM7: amyotrophic lateral sclerosis-parkinsonism-dementia complex (OMIM:105500)
- TRPS1: trichorhinophalangeal syndrome type I (OMIM:190350); trichorhinophalangeal syndrome, type III (OMIM:190351)
- TRPV3: isolated focal non-epidermolytic palmoplantar keratoderma (OMIM:616400); Olmsted syndrome 1 (OMIM:614594)
- TRPV4: autosomal dominant distal hereditary motor neuronopathy 8 (OMIM:600175); spondylometaphyseal dysplasia, Kozlowski type (OMIM:184252); scapuloperoneal spinal muscular atrophy, autosomal dominant (OMIM:181405); 7 more
- TRRAP: hearing loss, autosomal dominant 75 (OMIM:618778); developmental delay with or without dysmorphic facies and autism (OMIM:618454)
- TSC1: tuberous sclerosis 1 (OMIM:191100)
- TSC2: tuberous sclerosis 2 (OMIM:613254)
- TSHR: familial hyperthyroidism due to mutations in TSH receptor (OMIM:609152); familial gestational hyperthyroidism (OMIM:603373)
- TSHZ1: aural atresia, congenital (OMIM:607842)
- TSPAN12: exudative vitreoretinopathy 5 (OMIM:613310)
- TTBK2: spinocerebellar ataxia type 11 (OMIM:604432)
- TTC21B: nephronophthisis 12 (OMIM:613820)
- TTN (titin): myopathy, myofibrillar, 9, with early respiratory failure (OMIM:603689); dilated cardiomyopathy 1G (OMIM:604145); hypertrophic cardiomyopathy 9 (OMIM:613765); 1 more
- TTR: dystransthyretinemic hyperthyroxinemia (OMIM:145680); amyloidosis, hereditary systemic 1 (OMIM:105210); carpal tunnel syndrome 1 (OMIM:115430)
- TUBA1A: lissencephaly due to TUBA1A mutation (OMIM:611603)
- TUBA3D: keratoconus 9 (OMIM:617928)
- TUBA4A: amyotrophic lateral sclerosis type 22 (OMIM:616208); oocyte/zygote/embryo maturation arrest 23 (OMIM:621231); spastic ataxia 11, autosomal dominant (OMIM:621226); 1 more
- TUBA8: macrothrombocytopenia, isolated, 2, autosomal dominant (OMIM:619840)
- TUBB (tubulin beta class I): complex cortical dysplasia with other brain malformations 6 (OMIM:615771); skin creases, congenital symmetric circumferential, 1 (OMIM:156610)
- TUBB1: macrothrombocytopenia, isolated, 1, autosomal dominant (OMIM:613112)
- TUBB2A: complex cortical dysplasia with other brain malformations 5 (OMIM:615763)
- TUBB2B: complex cortical dysplasia with other brain malformations 7 (OMIM:610031)
- TUBB3: fibrosis of extraocular muscles, congenital, 3A, with or without extraocular involvement (OMIM:600638); complex cortical dysplasia with other brain malformations 1 (OMIM:614039)
- TUBB4A (tubulin beta 4A class IVa): torsion dystonia 4 (OMIM:128101); leukodystrophy, hypomyelinating, 6 (OMIM:612438)
- TUBB4B: Leber congenital amaurosis with early-onset deafness (OMIM:617879)
- TUBB6: facial palsy, congenital, with ptosis and velopharyngeal dysfunction (OMIM:617732)
- TUBB8: oocyte maturation defect 2 (OMIM:616780)
- TUBG1: complex cortical dysplasia with other brain malformations 4 (OMIM:615412)
- TWIST1: Robinow-Sorauf syndrome (OMIM:180750); Sweeney-Cox syndrome (OMIM:617746); Saethre-Chotzen syndrome (OMIM:101400); 1 more
- TWIST2: ablepharon macrostomia syndrome (OMIM:200110); Barber-Say syndrome (OMIM:209885)
- TWNK: progressive external ophthalmoplegia with mitochondrial DNA deletions, autosomal dominant 3 (OMIM:609286)
- UBA2: ACCES syndrome (OMIM:619959)
- UBAP1: spastic paraplegia 80, autosomal dominant (OMIM:618418)
- UBAP2L: neurodevelopmental disorder with impaired language, behavioral abnormalities, and dysmorphic facies (OMIM:620494)
- UBE3A: Angelman syndrome (OMIM:105830)
- UBIAD1: Schnyder corneal dystrophy (OMIM:121800)
- UBR5 (ubiquitin protein ligase E3 component n-recognin 5): neurodevelopmental disorder with speech delay and behavioral abnormalities (OMIM:621372)
- UBTF (upstream binding transcription factor): childhood-onset motor and cognitive regression syndrome with extrapyramidal movement disorder (OMIM:617672)
- UCHL1: spastic paraplegia 79A, autosomal dominant, with ataxia (OMIM:620221); Parkinson disease 5, autosomal dominant, susceptibility to (OMIM:613643)
- UCP3: inherited obesity (OMIM:601665)
- UFSP2: hip dysplasia, Beukes type (OMIM:142669); spondyloepimetaphyseal dysplasia, di rocco type (OMIM:617974)
- UMOD: familial juvenile hyperuricemic nephropathy type 1 (OMIM:162000)
- UNC119: cone-rod dystrophy 24 (OMIM:620342); idiopathic CD4 lymphocytopenia (OMIM:615518)
- UNC13A: intellectual developmental disorder with seizures and dysmorphic facies (OMIM:621457); neurodevelopmental disorder with speech delay, movement abnormalities, and seizures (OMIM:621456)
- UNC45B (unc-45 myosin chaperone B): cataract 43 (OMIM:616279); myofibrillar myopathy 11 (OMIM:619178)
- UQCRC1 (ubiquinol-cytochrome c reductase core protein 1): parkinsonism with polyneuropathy (OMIM:619279)
- UROD: familial porphyria cutanea tarda (OMIM:176100)
- USP48: hearing loss, autosomal dominant 85 (OMIM:620227)
- USP7: Hao-Fountain syndrome due to USP7 mutation (OMIM:616863)
- USP8: ACTH-secreting pituitary adenoma (OMIM:219090)
- VAMP1 (vesicle associated membrane protein 1): spastic ataxia 1 (OMIM:108600)
- VAMP2: neurodevelopmental disorder with hypotonia and autistic features with or without hyperkinetic movements (OMIM:618760)
- VANGL1 (VANGL planar cell polarity protein 1): familial caudal dysgenesis (OMIM:600145); neural tube defects, susceptibility to (OMIM:182940)
- VANGL2: neural tube defects, susceptibility to (OMIM:182940)
- VAPB (VAMP associated protein B and C): amyotrophic lateral sclerosis type 8 (OMIM:608627); autosomal dominant adult-onset proximal spinal muscular atrophy (OMIM:182980)
- VCAN: Wagner disease (OMIM:143200)
- VCL: hypertrophic cardiomyopathy 15 (OMIM:613255); dilated cardiomyopathy 1W (OMIM:611407)
- VCP: inclusion body myopathy with Paget disease of bone and frontotemporal dementia type 1 (OMIM:167320); frontotemporal dementia and/or amyotrophic lateral sclerosis 6 (OMIM:613954); Charcot-Marie-Tooth disease type 2Y (OMIM:616687)
- VEGFC: lymphatic malformation 4 (OMIM:615907)
- VEZF1: cardiomyopathy, dilated, 100 (OMIM:620247)
- VHL: von Hippel-Lindau disease (OMIM:193300); pheochromocytoma (OMIM:171300)
- VIM: cataract 30 (OMIM:116300)
- VKORC1: coumarin resistance (OMIM:122700)
- VPS16: dystonia 30 (OMIM:619291)
- VPS35: Parkinson disease 17 (OMIM:614203)
- VPS4A: cerebellar hypoplasia-intellectual disability-congenital microcephaly-dystonia-anemia-growth retardation syndrome (OMIM:619273)
- VPS4B: dentin dysplasia type IB (OMIM:621440)
- VSX1: craniofacial anomalies and anterior segment dysgenesis syndrome (OMIM:614195); keratoconus 1 (OMIM:148300)
- VWA8: retinitis pigmentosa 97 (OMIM:620422)
- VWF: von Willebrand disease 1 (OMIM:193400); von Willebrand disease 2 (OMIM:613554)
- WAC: DeSanto-Shinawi syndrome due to WAC point mutation (OMIM:616708)
- WARS1: neuronopathy, distal hereditary motor, type 9 (OMIM:617721)
- WASF1: neurodevelopmental disorder with absent language and variable seizures (OMIM:618707)
- WASHC5: hereditary spastic paraplegia 8 (OMIM:603563)
- WBP11: vertebral, cardiac, tracheoesophageal, renal, and limb defects (OMIM:619227)
- WDFY3: microcephaly 18, primary, autosomal dominant (OMIM:617520)
- WDR11: hypogonadotropic hypogonadism 14 with or without anosmia (OMIM:614858)
- WDR26: Skraban-Deardorff syndrome (OMIM:617616)
- WDR37: neurooculocardiogenitourinary syndrome (OMIM:618652)
- WFS1: autosomal dominant nonsyndromic hearing loss 6 (OMIM:600965); cataract 41 (OMIM:116400); Wolfram-like syndrome (OMIM:614296)
- WHCR: Wolf-Hirschhorn syndrome (OMIM:194190)
- WNK1: pseudohypoaldosteronism type 2C (OMIM:614492)
- WNK4: pseudohypoaldosteronism type 2B (OMIM:614491)
- WNT10A: tooth agenesis, selective, 4 (OMIM:150400)
- WNT10B: tooth agenesis, selective, 8 (OMIM:617073)
- WNT4: mullerian aplasia and hyperandrogenism (OMIM:158330)
- WNT5A (Wnt family member 5A): autosomal dominant Robinow syndrome 1 (OMIM:180700)
- WNT7A: Santos syndrome (OMIM:613005)
- WT1: Frasier syndrome (OMIM:136680); Meacham Winn Culler Syndrome (OMIM:608978); nephrotic syndrome type 4 (OMIM:256370); 4 more
- XPR1: basal ganglia calcification, idiopathic, 6 (OMIM:616413); basal ganglia calcification, idiopathic, 1 (OMIM:213600)
- XRCC3: hereditary breast carcinoma (OMIM:114480)
- YAP1: coloboma, ocular, with or without hearing impairment, cleft lip/palate, and/or impaired intellectual development (OMIM:120433)
- YARS1: Charcot-Marie-Tooth disease dominant intermediate C (OMIM:608323)
- YEATS2: epilepsy, familial adult myoclonic, 4 (OMIM:615127)
- YWHAG: developmental and epileptic encephalopathy, 56 (OMIM:617665)
- YWHAZ: Popov-Chang syndrome (OMIM:618428)
- YY1: Gabriele de Vries syndrome (OMIM:617557)
- ZBTB18: intellectual developmental disorder, autosomal dominant 22 (OMIM:612337)
- ZBTB20: Primrose syndrome (OMIM:259050)
- ZBTB7A: macrocephaly, neurodevelopmental delay, lymphoid hyperplasia, and persistent fetal hemoglobin (OMIM:619769)
- ZCCHC8: pulmonary fibrosis and/or bone marrow failure, telomere-related, 5 (OMIM:618674)
- ZEB1: posterior polymorphous corneal dystrophy 3 (OMIM:609141)
- ZEB2 (zinc finger E-box binding homeobox 2): Mowat-Wilson syndrome (OMIM:235730)
- ZFHX2: indifference to pain, congenital, autosomal dominant (OMIM:147430)
- ZFHX3: familial prostate carcinoma (OMIM:176807); Familial Atrial Fibrillation 8 (OMIM:613055); spinocerebellar ataxia type 4 (OMIM:600223)
- ZFP57: diabetes mellitus, transient neonatal, 1 (OMIM:601410)
- ZFPM2: diaphragmatic hernia 3 (OMIM:610187); tetralogy of fallot (OMIM:187500); 46,XY sex reversal 9 (OMIM:616067)
- ZIC1: structural brain anomalies with impaired intellectual development and craniosynostosis (OMIM:618736); craniosynostosis 6 (OMIM:616602)
- ZIC2: holoprosencephaly 5 (OMIM:609637)
- ZMIZ1: neurodevelopmental disorder with dysmorphic facies and distal skeletal anomalies (OMIM:618659)
- ZMYM2 (zinc finger MYM-type containing 2): neurodevelopmental-craniofacial syndrome with variable renal and cardiac abnormalities (OMIM:619522)
- ZMYND11: intellectual developmental disorder, autosomal dominant 30, with speech delay and behavioral abnormalities (OMIM:616083)
- ZNF148: global developmental delay, absent or hypoplastic corpus callosum, and dysmorphic facies (OMIM:617260)
- ZNF292: intellectual developmental disorder, autosomal dominant 64 (OMIM:619188)
- ZNF408 (zinc finger protein 408): exudative vitreoretinopathy 6 (OMIM:616468)
- ZNF423: nephronophthisis 14 (OMIM:614844)
- ZNF462: Weiss-Kruszka syndrome (OMIM:618619)
- ZNF644: myopia 21, autosomal dominant (OMIM:614167)
- ZNF687: Paget disease of bone 6 (OMIM:616833)
- ZNF750: seborrhea-like dermatitis with psoriasiform elements (OMIM:610227)
- ZNF862: gingival fibromatosis 6 (OMIM:620999)
- ZP3 (zona pellucida glycoprotein 3): oocyte maturation defect 3 (OMIM:617712)
- ZSWIM6: neurodevelopmental disorder with movement abnormalities, abnormal gait, and autistic features (OMIM:617865); acromelic frontonasal dysostosis (OMIM:603671)

Phenotype: Autosomal dominant inheritance
A mode of inheritance that is observed for traits related to a gene encoded on one of the autosomes (i.e., the human chromosomes 1-22) in which a trait manifests in heterozygotes. In the context of medical genetics, an autosomal dominant disorder is caused when a single copy of the mutant allele is present. Males and females are affected equally, and can both transmit the disorder with a risk of 50% for each child of inheriting the mutant allele.
Identifier: HP:0000006
Synonyms: Autosomal dominant; monoallelic_autosomal
Parent terms: is a Mendelian inheritance
